HES4 (hes family bHLH transcription factor 4)
Homo sapiens, ChEA3 tissue library, lung

Content: genes co-expressed with the factor in samples of this tissue

Co-expressed genes (300):
IL17C, IL36G, LGALS7, IFI27, ISG15, RPS12P21, DUOXA2, IFNL1, AC016727.3, AC017078.1, C1orf122, RP11-5A11.1, RP11-416H1.1, RPL35P9, AURKAIP1, RP11-1099M24.7, IZUMO4, RPL13AP7, ANTKMT, RPS2P7, AC067945.3, RP13-258O15.1, MZT2B, CHCHD10, SLX9,
IFNL2, S100A2, NPM3, CXCL11, MZT2A, RP1-102G20.2, POLE4, BCL2L12, SRSF9, FAM174C, RNF126, RPS2P55, CXCL10, SF3B6, IFNL3, EMC6, GARIN5A, GSTP1, RHOV, ZNF593, BBC3, BOLA3, NICOL1, CSTB, RPS2,
MRPL41, H1-10, RPS21, USP18, COA4, PFDN6, WNT4, RBM43P1, SUGCT, RHBDD3, ECI1, PAM16, COXFA4L3, MRPL12, RP3-337H4.6, TUSC2, CLMB, AC097523.1, YDJC, MRPL23, RPL13AP20, TFAP2A, RPL29, UBE2S, AJM1,
MECR, ADRA2C, PGLS, ATP5F1D, NDUFAF8, C1orf35, RPS6KB2, METTL26, TXNL4A, MAGOH, DOHH, CLTB, PKMYT1, RPS18, DNPH1, TBCA, ID1, RPS19, NAA10, SCAND1, POLR2J, RP11-170N16.2, RP11-591L14.1, SF3A2, CKS1B,
CIAO2B, CDC42EP5, PRR7, CHTF18, GBX2, PPP1R35, CLTA, POP7, ADCK5, TMEM259, CCDC137, PUS1, TMEM217, HAGHL, CCDC59, NOC4L, WNT7A, PPAN, RPS29P6, ISYNA1, TIMM9, MCRIP2, ID3, DHX37, POLR2F,
SIRT6, ADRM1, TMUB1, GAPDH, RPS19BP1, LYLDT1, FAM162A, DAP3, AURKB, FBXL6, TROAP, KREMEN2, TMEM171, ALYREF, COX7A2, COX6A1, PPP1R14B, RPS12, TMEM238, PNKP, H2AC25, JPT1, C9, WDR4, PITX3,
CTD-2139B15.1, RP11-475E11.9, PLAAT2, RTP4, FZR1, HES1, CDCA3, KB-1582A10.1, BOLA2P1, RP11-474G23.1, TRMT10C, EXOSC3, AC010468.1, LSM3, CHCHD1, MRPS15, MMP17, VAX2, RP5-862P8.3, CDX2, ZDHHC12, RANBP1, ARHGAP8, RP11-109L13.5, CTB-60B18.23,
UBALD1, DDX12P, NKX2-8, STUB1, TMEM54, EMC8, MIF, ZNF653, CTB-60B18.22, S100A11, RCC1, PFDN2, RRP9, TSR3, TAF13, PGP, RTEL1, REXO4, HNRNPAB, PLEKHN1, TXNDC17, DUS1L, RPL35, RAD51AP1, KRT10,
AUP1, PPIH, RP11-49P4.7, NEURL3, RHOT2, IFIT1, ANKRD39, REEP4, SURF2, CLTRN, UBE2T, IER3, ATXN7L2, KCTD13, UQCRH, GTF2A2, PXMP2, ZNF628, RAD54L, NOP2, MFSD12, CDC6, RPS3AP25, TMEM265, C1orf53,
CRTC2, AC006538.4, EFNA2, RRP7BP, AC006486.9, H2AC10P, TEDC1, F12, DGAT1, KLF16, ATP5PF, PYCR3, SNRPA, SCO2, NMB, CRH, HSF1, CALR3, DDX27, TOMM5, HCG4P5, UNCX, H2AC3P, EMG1, CDC34,
CRB3, RP11-977G19.10, PEX14, CT62, EMC9, UBE2C, YBX3, CPTP, OR10AE3P, NANOGNBP3, TGIF1, UFSP1, NDOR1, UBALD2, RRP1, PPDPF, CHST13, DCAF15, RRM2, SSNA1, PDF, DLX2, TCHH, HMG20B, MRPL38,
GADD45GIP1, RSAD2, NUDC, RPP38, RP11-1021N1.1, DESI1, MPND, SDF2L1, COX5A, TRAIP, FLYWCH2, RP11-209A2.1, IFITM2, AC018755.16, ARL6IP4, MPG, RAC1P1, KLF2P3, SNF8, TNFRSF12A, CXorf49, CXorf49B, CMPK2, EBPL, ARPC5L
